GO term: CAAX-protein geranylgeranyltransferase complex
Species: Xenopus laevis
Database: Gene Ontology annotations
Description: A heterodimeric enzyme, composed of an alpha and a beta subunit. Participates in the post-translational C-terminal modification of several small GTPases, allowing their targeting to the membrane.
Identifier: GO:0005953
Parent terms: is a intracellular protein-containing complex; is a transferase complex
Aspect: cellular component
Evidence codes: IEA electronic annotation

Genes annotated directly (2):
- pggt1b.S (protein geranylgeranyltransferase type I, beta subunit S homeolog): part of, IEA
- pggt1b.L (protein geranylgeranyltransferase type I, beta subunit L homeolog): part of, IEA
